Disease: combined oxidative phosphorylation deficiency 50
Species: Drosophila melanogaster
Database: Alliance of Genome Resources disease annotations
Description: A combined oxidative phosphorylation deficiency that has material basis in homozygous or compound heterozygous mutation in the MRPS25 gene on chromosome 3p25.1.
Identifier: DOID:0112111
Synonyms: COXPD50
Parent terms: is a autosomal recessive disease; is a combined oxidative phosphorylation deficiency
Evidence codes: IEA electronic annotation

Associated genes (1):
- mRpS25 (mitochondrial ribosomal protein S25): implicated via orthology, IEA based on MRPS25 (Hsa)
